negative regulation of G1/S transition of mitotic cell cycle
Sus scrofa, Gene Ontology annotations

Any signaling pathway that decreases or inhibits the activity of a cell cycle cyclin-dependent protein kinase to modulate the switch from G1 phase to S phase of the mitotic cell cycle.

Identifier: GO:2000134
Parent terms: is a negative regulation of mitotic cell cycle phase transition; is a negative regulation of cell cycle G1/S phase transition; is a regulation of G1/S transition of mitotic cell cycle
Regulates: negatively regulates G1/S transition of mitotic cell cycle
Child terms with annotated genes: mitotic G1/S transition checkpoint signaling (8)
Aspect: biological process
Evidence codes: IBA biological aspect of ancestor; IEA electronic annotation; ISS sequence or structural similarity

Genes annotated directly (3):
- CDK2AP2 (cyclin dependent kinase 2 associated protein 2): involved in, IBA; IEA
- INHBA (inhibin subunit beta A): involved in, ISS; IEA
- KANK2 (KN motif and ankyrin repeat domains 2): involved in, IBA; IEA

Genes annotated directly: involved in, IEA (9):
E2F7, DACT1, DCUN1D3, GPNMB, CDC73, BRD7, CDKN2D, APC, CCL2

Genes annotated directly: involved in, IBA (5):
RB1 CDKN1C RBL1 RBL2 MYO16

Further genes annotated to more specific terms (8):
CCND1, FBXO31, PLK3, PRKDC, RFWD3, RPS27L, SDE2, WAC
